TG(20:1(11Z)/22:4(7Z,10Z,13Z,16Z)/20:3n6)
Homo sapiens, Harmonizome dataset HMDB Metabolites of Enzymes

Link: http://www.hmdb.ca/metabolites/HMDB50706
Set type: metabolite
Association: protein-metabolite associations by manual literature curation
Measurement: association by literature curation

Genes (34):
APOA1, APOA4, APOA5, APOB, APOC3, APOE, CD36, CEL, CES1, CETP, CPT1A, CPT1B, CPT2, DGAT1, DGAT2, LIPA, LIPC, LIPE, LIPF, LIPG, LPL, MGLL, MOGAT1, MOGAT2, MOGAT3,
MTTP, P4HB, PLB1, PNLIP, PNLIPRP1, PNLIPRP2, PNPLA3, PNPLA4, SLC27A1
